Organism: Homo sapiens
Source: Harmonizome dataset COSMIC Cell Line Gene Mutation Profiles
Set type: cell line
Association: gene-cell line associations by mutation of gene in cell line
Measurement: gene mutation by data aggregation

Genes (594):
AASS, ABCA13, ABCA6, ABCC1, ABHD3, ACACA, ACER1, ACTRT1, ACTRT2, ACVR2A, ADAM17, ADAM23, ADAMDEC1, ADCYAP1R1, ADGB, ADGRF1, ADGRL3, ADH7, AGRN, AHNAK, AHNAK2, AHRR, ALDH1L1, ALMS1, ANK2,
ANK3, ANKHD1, ANKHD1-EIF4EBP3, ANKRD20A4P, APLNR, APOF, AQP2, ARVCF, ASPH, ATAD1, ATAD3C, ATP6V0D1, ATP8B2, ATP8B3, ATRNL1, BAHD1, BBOX1, BCL7A, BCLAF1, BCOR, BCORL1, BEND4, BIRC6, BLTP1, BNC2,
BRINP3, BRIP1, CA13, CA3, CABIN1, CACNA1B, CACNA2D3, CAMK2B, CARD11, CARMIL2, CASP12, CBLB, CCDC175, CCDC40, CCDC85A, CCDC97, CCIN, CCKBR, CCNL1, CCT7, CD2AP, CD300A, CD93, CDCP2, CDH23,
CDHR1, CDK12, CDYL, CECR2, CEP170, CEP170B, CERT1, CFAP43, CFAP46, CHD8, CHMP3, CHRM2, CHRNB1, CHST13, CKM, CLEC12B, CLEC4F, CLIP2, CLK2, CLMP, CMTM5, CMYA5, CNTNAP2, CNTNAP5, CNTROB,
COL12A1, COL14A1, COL20A1, COL22A1, COL4A1, COL5A1, COL6A3, COL8A2, CORO1B, CPB2, CPO, CPSF4, CR1, CRB1, CRB2, CRISP2, CSF3R, CSMD1, CTSF, CUX1, CWC25, CYP11B1, CYP27A1, CYP3A7, CYRIB,
DAB1, DAO, DCAF11, DDX42, DLG5, DLK1, DNAH17, DNAH5, DNAH9, DNAJC13, DNAJC5B, DNM1L, DOCK10, DOCK9, DOT1L, DPY19L2, DPY19L4, DSC3, DSP, DST, DTHD1, DUOX1, DYNC2H1, DYNC2I1, DYTN,
EIF2B4, EIF4A1, ELMO1, EMCN, EMILIN3, EML6, ENPEP, EPC2, EPHA5, EPHA7, EPPK1, ESPL1, ETAA1, EXO1, EXOC2, EXOC6, EXPH5, EYS, F13B, FAM135B, FAM171A2, FAM181A, FAM184B, FAM204A, FAM234B,
FAM47B, FANCB, FASN, FAT2, FAT3, FAT4, FBXO32, FBXO41, FCHSD1, FCRL3, FERD3L, FGD1, FGD6, FIBIN, FMO5, FNDC1, FOXH1, FOXI1, FOXQ1, FRG1, FRG1BP, FRY, FZD10, GAB4, GABRA4,
GABRP, GABRR1, GAL3ST4, GALNT13, GAREM1, GARIN3, GDF10, GDPD4, GLYAT, GML, GMPPB, GNAS, GPR26, GPR35, GREB1, GRHL3, GRK7, GRM2, GUCY1A2, H1-2, H3C3, HAPLN4, HDGF, HELQ, HGF,
HLA-B, HLA-C, HLF, HOXA2, HOXB7, HOXD9, HRG, ICA1L, ICE1, IFI16, IFT56, IFT57, IGHV1OR21-1, IGSF3, IL12RB2, IL16, IL22, IL23R, ILKAP, INVS, ISYNA1, ITGA4, ITGAM, ITIH6, ITPRID1,
KCNA10, KCNF1, KCNH2, KCNH5, KCNJ4, KCNJ5, KCNN2, KCTD19, KDM4E, KDM5A, KIFC2, KIR2DL3, KLHL13, KLHL34, KLHL4, KRT17, LAMA1, LAMA5, LAMB4, LAP3, LASP1, LHCGR, LHX1, LILRB4, LILRB5,
LIM2, LLGL2, LMBR1L, LPA, LRBA, LRP1, LRP1B, LRRC32, LRRK2, LRTOMT, LUZP1, MAOA, MARCHF6, MARK3, MC3R, MLIP, MMD2, MMP17, MMP25, MON2, MPO, MRC2, MROH2B, MS4A6E, MSH2,
MSI2, MSTN, MTAP, MTCL2, MTF2, MTMR12, MTNR1A, MTR, MTUS2, MUC15, MUC16, MUC17, MUC5AC, MUC5B, MYBPC1, MYBPC2, MYH3, MYH4, MYH6, MYL10, MYMK, MYO18B, MYOF, NAP1L6P, NAV3,
NBEAL2, NCAM2, NCKAP1, NCOR1, NCOR2, NEB, NECAB1, NELFB, NEU1, NF1, NFYA, NKG7, NLRC4, NLRP7, NOBOX, NOL4, NOS2, NPC1L1, NPEPL1, NPHP4, NPR3, NPTXR, NR4A2, NRCAM, NUDCD1,
NUP153, NUP210, NUP214, OBSCN, ODAD2, OR10A6, OR2A5, OR2L1P, OR2T11, OR4A15, OR4C3, OR4M1, OR4P4, OR51A7, OR52A4P, OR52B4, OR5T3, OR7E5P, ORMDL2, OTOGL, OTOP3, OVGP1, P2RY4, PAPSS2, PCDH11X,
PCDH19, PCDHA12, PCDHA7, PCNX2, PCSK7, PCYT1B, PDCL3, PDK1, PDLIM5, PDPN, PDZD8, PELP1, PHF24, PHGDH, PHLDB2, PKHD1, PLD5, PLEC, PLEKHM1, PLOD3, PLVAP, PLXNA4, PNCK, PNPLA3, POLA1,
POLR2D, POM121, POM121L12, POTEA, POTEF, POU6F2, PPP1R3A, PPP4R1, PRCC, PRDM9, PRPF38B, PRR11, PRR12, PRRC2C, PRSS2, PSD, PSME4, PTGS2, PTPN11, PXDNL, PXMP2, QRICH2, RAB10, RAB11FIP5, RADIL,
RAG1, RANBP2, RAPGEF3, RAPGEF4, RASA1, RBM12B, RBM19, RBP3, RDM1, RELB, RELN, RFNG, RGPD3, RHAG, RHPN2, RIMBP2, RIMS2, RIPK4, RMDN2, RNF213, ROCK2, ROPN1, RPGRIP1L, RPS6KA5, RTEL1,
RTF1, RUBCNL, RUNX1T1, RYR2, SASH1, SBF2, SEC24A, SEL1L2, SERPINE2, SETBP1, SF3B1, SFSWAP, SGCZ, SH3TC1, SHMT2, SHPRH, SI, SIGLEC14, SIGLEC5, SLC12A7, SLC16A12, SLC16A3, SLC22A1, SLC22A16, SLC24A3,
SLC25A17, SLC25A22, SLC26A1, SLC26A11, SLC26A3, SLC2A11, SLC35F3, SLC6A18, SLCO1B1, SLITRK3, SMG8, SMTNL1, SORCS1, SORL1, SOS1, SPACA1, SPEF2, SPRR1B, SPRR2D, SRPK2, SRRM4, SRSF6, SSH3, STK3, STK32C,
STK36, STON2, STRN, STXBP5L, SUZ12, SYCP2L, SYNE1, TACC2, TADA2A, TAOK3, TAS2R3, TBC1D14, TBX20, TBX3, TECPR1, TECTA, TEKT4, TENT5D, TET2, TGFBR1, TGM6, TIAM1, TINAG, TLL1, TLN2,
TMEFF2, TMEM202, TMPRSS15, TNIP3, TNKS, TNR, TNS4, TP53, TPH1, TPX2, TRDN, TRIM60, TRIOBP, TRPM6, TRPV6, TSHZ3, TTC3, TTLL7, TTN, TXNDC2, TYR, UBE3C, UBQLNL, UCP2, UGT3A1,
USF3, USH2A, USP24, UTRN, UTS2R, VN1R4, VNN1, VPS28, VSIG4, VWA3B, WBP2NL, WDFY3, WDR49, WNT9B, XIRP2, XPO5, ZBTB11, ZBTB24, ZBTB25, ZBTB40, ZBTB43, ZC3H14, ZDBF2, ZFHX3, ZFHX4,
ZFP62, ZKSCAN1, ZMIZ1, ZNF236, ZNF257, ZNF273, ZNF274, ZNF354B, ZNF423, ZNF425, ZNF462, ZNF511, ZNF518A, ZNF532, ZNF585A, ZNF724, ZRSR2, ZSCAN31, ZZEF1

Gene list: HOP-92
Non-small cell lung adenocarcinoma cell line. (BRENDA Tissue and Enzyme Source Ontology, BTO_0004085)
